# DSC2

Organism: Homo sapiens
Source: miEAA, miRTarBase mature

microRNAs (7):
hsa-miR-29a-3p hsa-miR-24-3p hsa-miR-335-5p hsa-miR-7-5p hsa-miR-29b-3p hsa-miR-25-3p hsa-miR-29c-3p
